Organism: Mus musculus
Source: Gene Ontology annotations
Aspect: molecular function
Evidence codes: ISS sequence or structural similarity

Genes annotated directly (1):
- Slc12a1 (solute carrier family 12, member 1): enables, ISS (part of transepithelial ammonium transport)

GO term: sodium:ammonium:chloride symporter activity
Enables the transfer of a solute or solutes from one side of a membrane to the other according to the reaction: Na+(out) + NH4+(out) + Cl-(out) = Na+(in) + NH4+(in) + Cl-(in).
Identifier: GO:7770002
Parent terms: is a sodium:chloride symporter activity
